Curated Gene Ontology annotations of one organism
Evidence codes: ISS sequence or structural similarity

ATP hydrolysis activity (molecular function, GO:0016887)
- Q32ZE0 (Genome polyprotein): enables, ISS

extracellular region (cellular component, GO:0005576)
- Q32ZE0: located in, ISS

host cell cytoplasm (cellular component, GO:0030430)
- Q32ZE0: located in, ISS

host cell endoplasmic reticulum membrane (cellular component, GO:0044167)
- Q32ZE0: located in, ISS

host cell nucleus (cellular component, GO:0042025)
- Q32ZE0: located in, ISS

virion membrane (cellular component, GO:0055036)
- Q32ZE0: located in, ISS

Organism: Bussuquara virus
